Organism: Homo sapiens
Source: Gene Ontology annotations
Aspect: biological process
Evidence codes: IDA direct assay; IEA electronic annotation; ISS sequence or structural similarity; NAS non-traceable author statement

Genes annotated directly (9):
- ALOX5 (arachidonate 5-lipoxygenase): involved in, ISS; IEA
- LEP (leptin): involved in, IDA PMID:19688109; NAS PMID:28270795
- LEPR (leptin receptor): involved in, NAS PMID:28270795
- MAPK14 (mitogen-activated protein kinase 14): involved in, IDA PMID:15251176
- MIR197 (microRNA 197): involved in, IDA (occurs in monocyte) PMID:23710316
- MIR98 (microRNA 98): involved in, IDA (occurs in M1 macrophage) PMID:29702181
- NOS2 (nitric oxide synthase 2): involved in, IDA PMID:19688109
- PER1 (period circadian regulator 1): involved in, ISS
- TREM2 (triggering receptor expressed on myeloid cells 2): involved in, ISS (part of cellular response to lipopolysaccharide; occurs in microglial cell); IEA

Complexes and other annotated entities (1):
- Obesity factor-receptor complex: involved in, NAS PMID:28270795

Further genes annotated to more specific terms (80):
- ABCD1 (ATP binding cassette subfamily D member 1)
- ABCD2 (ATP binding cassette subfamily D member 2)
- ADCY7 (adenylate cyclase 7)
- APOD (apolipoprotein D)
- APPL1 (adaptor protein, phosphotyrosine interacting with PH domain and leucine zipper 1)
- APPL2 (adaptor protein, phosphotyrosine interacting with PH domain and leucine zipper 2)
- CARD9 (caspase recruitment domain family member 9)
- CD6 (CD6 molecule)
- CHID1 (chitinase domain containing 1)
- CHRNA7 (cholinergic receptor nicotinic alpha 7 subunit)
- CLEC7A (C-type lectin domain containing 7A)
- CUEDC2 (CUE domain containing 2)
- EPHB2 (EPH receptor B2)
- EXTL3 (exostosin like glycosyltransferase 3)
- EZH2 (enhancer of zeste 2 polycomb repressive complex 2 subunit)
- F2 (coagulation factor II, thrombin)
- GBP5 (guanylate binding protein 5)
- H19 (H19 imprinted maternally expressed transcript)
- HIF1A (hypoxia inducible factor 1 subunit alpha)
- HMOX1 (heme oxygenase 1)
- IKBKB (inhibitor of nuclear factor kappa B kinase subunit beta)
- IL17A (interleukin 17A)
- IL17D (interleukin 17D)
- IL17RA (interleukin 17 receptor A)
- IL17RB (interleukin 17 receptor B)
- IL17RC (interleukin 17 receptor C)
- IL17RE (interleukin 17 receptor E)
- IL17REL (interleukin 17 receptor E like)
- IL1RAP (interleukin 1 receptor accessory protein)
- IL36A (interleukin 36 alpha)
- IL36B (interleukin 36 beta)
- IL36G (interleukin 36 gamma)
- IL36R (interleukin 36 receptor)
- IL6 (interleukin 6)
- IRF3 (interferon regulatory factor 3)
- JAK2 (Janus kinase 2)
- LILRB4 (leukocyte immunoglobulin like receptor B4)
- MACIR (macrophage immunometabolism regulator)
- MAPK9 (mitogen-activated protein kinase 9)
- MEFV (MEFV innate immunity regulator, pyrin)
- MIR125A (microRNA 125a)
- MIR129-1 (microRNA 129-1)
- MIR135A1 (microRNA 135a-1)
- MIR136 (microRNA 136)
- MIR140 (microRNA 140)
- MIR146A (microRNA 146a)
- MIR16-1 (microRNA 16-1)
- MIR17 (microRNA 17)
- MIR203A (microRNA 203a)
- MIR21 (microRNA 21)
- MIR221 (microRNA 221)
- MIR222 (microRNA 222)
- MIR26A1 (microRNA 26a-1)
- MIR324 (microRNA 324)
- MIR338 (microRNA 338)
- MIR378A (microRNA 378a)
- MIR675 (microRNA 675)
- MIR93 (microRNA 93)
- MYD88 (MYD88 innate immune signal transduction adaptor)
- NFKB1 (nuclear factor kappa B subunit 1)
- NFKBIA (NFKB inhibitor alpha)
- NLRC3 (NLR family CARD domain containing 3)
- NLRP7 (NLR family pyrin domain containing 7)
- NOD2 (nucleotide binding oligomerization domain containing 2)
- PDCD4 (programmed cell death 4)
- PPARA (peroxisome proliferator activated receptor alpha)
- PRKCA (protein kinase C alpha)
- PSG9 (pregnancy specific beta-1-glycoprotein 9)
- PYCARD (PYD and CARD domain containing)
- RELA (RELA proto-oncogene, NF-kB subunit)
- SIRPA (signal regulatory protein alpha)
- STAT3 (signal transducer and activator of transcription 3)
- TICAM1 (TIR domain containing adaptor molecule 1)
- TLR3 (toll like receptor 3)
- TLR4 (toll like receptor 4)
- TLR6 (toll like receptor 6)
- TNF (tumor necrosis factor)
- XBP1 (X-box binding protein 1)
- ZC3H12A (zinc finger CCCH-type containing 12A)
- ZFP36 (ZFP36 zinc finger CCCH-type)

GO term: regulation of cytokine production involved in inflammatory response
Any process that modulates the frequency, rate or extent of cytokine production involved in inflammatory response.
Identifier: GO:1900015
Parent terms: is a regulation of cytokine production
Regulates: regulates cytokine production involved in inflammatory response
Child terms with annotated genes: negative regulation of cytokine production involved in inflammatory response (48); positive regulation of cytokine production involved in inflammatory response (36)
